# negative regulation of cell maturation (GO:1903430)

Organism: Caenorhabditis elegans
Source: WormEnrichr library GO Biological Process GeneRIF
Set type: genes linked to the term through PubMed papers that mention both

Genes (11):
cdk-1 lst-4 egg-5 ced-12 sacy-1 daf-2 ced-5 mtm-1 egg-4 sbp-1 mbk-2
